Organism: Homo sapiens
Source: Enrichr library Virus-Host PPI P-HIPSTer 2020
Set type: human proteins that interact, or are predicted to interact, with a virus or viral protein
Resource: http://phipster.org/

Genes (9):
YWHAH, YWHAQ, YWHAG, YWHAB, CD8B, VPREB3, SFN, YWHAE, YWHAZ

Gene list: Ebola virus - Mayinga, Zaire, 1976 sGP (gene: GP)
